GOCC_POLYMERIC_CYTOSKELETAL_FIBER
Mus musculus, MSigDB 2026.2.Mm, GO cellular component

polymeric cytoskeletal fiber

Exact source: GO:0099513

Members (690):
Igbp1, Reep2, Vps11, Numa1, Fmn2, Dpp9, Slc8a3, Myo3a, Gas2l1, Cfap95, Tek, Krtap4-20, Dcxr, Tektip1, Spaca9, Cfap52, Slc8a1, Aurkc, Hnrnpu, Krtap10-35, Nes, Cimap1a, Lcp1, Coro1b, Krtap31-3,
Ttl, Tekt5, Kif17, Krtap10-28, Cenpv, Wipf1, Tubd1, Cfap141, Krtap12-23, Kif3b, Spmip8, Tubb5, Kifc2, Cald1, Kif13a, Rsph1, Cdk2ap2, Nin, Kif16b, Ldb3, Krt36, Tpgs1, Txndc2, Camsap2, Mical2,
Krtap10-34, Rtn2, Pacrg, Krt6b, Efhc1, Krt17, Chmp5, Palld, Chmp1a, Krtap4-1, Nrp1, Tubb4b, Cotl1, Krt35, Myo1f, Togaram1, Abi2, Crhbp, Apoe, Prph, Pak1, Chmp7, Krt39, Actc1, Twf2,
Ldlrap1, Upp2, Krt73, Krtap13, Lmntd2, Dnm3, Pdlim7, Krt1, Krt24, Nusap1, Krtap27-1, Cep57l1, Tmsb15a, Ribc1, Fgf13, Krtap13-22, Krtap1-3, Krt82, Tubb3, Specc1, Rmdn1, Diaph1, Gas7, Rac3, Krt83,
Krt12, Kif20b, Eif6, Spef1, Krt10, Krtap9-20, Krtap31-1, Krt90, Haus4, Kif12, Tuba8, Krtap13-23, Cfap107, Tubb2a, Dcdc2c, Dnai7, Pdlim4, Krt14, Krtap10-23, Ccdc57, Lmnb1, Krtap4-25, Reep3, Dcx, Slc8a2,
Tmem214, Krt33b, Ina, Krt84, Haus2, Arfgef2, Cdk1, Haus8, Mtus2, Tmod3, Map3k11, Pycard, Pde4dip, Tuba1a, Saa2, Adora2a, Ift70a2, Fyn, Gtse1, Tmsb15b1, Rmdn2, Synj1, Dpysl2, Nefh, Krt75,
Gm5478, Knstrn, Tpm3, Flacc1, Aif1, Tppp3, Spry2, Fmn1, Shroom4, Ror2, Map1a, Chmp4b, Dync2h1, Tekt1, Fbf1, Spag5, Krtap13-20, Cyp2a4, Krtap4-26, Mapt, Krtap3-3, Krtap9-3, Ezr, Krt80, Krtap4-6,
Snph, Chmp3, Calm2, Kif18a, Dlg1, Aurkb, Odf2, Clmp, Haus5, Baiap2, Synj2, Parp4, Mtcl1, Saa3, Krt23, Macf1, Krt15, Map1s, Aurka, Pof1b, Kptn, Trip10, Krt20, Vps16, Krt77,
Tpt1, Krt81, Des, Nckap1, Fam161b, Pls3, Krt34, Cfap20, Krtap1-4, Dysf, Dnm1l, Dst, Cfap90, Coro7, Nefl, Nme1, Anxa1, Krtap5-25, Pdlim2, Lrrc49, Sirt2, Kif14, Enkd1, Krt5, Cct8,
Krt9, Cfap96, Cdk5rap3, Cfap210, Krtap4-22, Krtap9-1, Pdlim3, Pierce1, Shank2, Krtap4-9, Clip1, Arpc2, Tlk2, Kifap3, Wdr44, Tcp11l1, Cdk5rap2, Dctn3, Kif5a, Tubb1, Tpx2, Capn6, Misp, Kif3a, Fam161a,
Tpm4, Tppp, Mta1, Dmd, Diaph2, Kif2b, Tchp, Dync1h1, Amot, Vim, Nme7, Kif23, Efhc2, Tekt2, Tpm2, Cyp2a5, Gper1, Tube1, Krt25, Krt86, Eif3a, Dbnl, Rmdn3, Fhdc1, Sptbn4,
Cfap144, Ptges3, Pls1, Kntc1, Cyp2a12, Arl6, Tekt4, Ttll1, Arl3, Ift70a1, Fsd1, Trpv4, Acta1, Dusp21, Pkp2, Tppp2, Kif19b, Myo1b, Haus1, Gja1, Matcap1, Sybu, Krtap12-20, Map6d1, Sh2b2,
Septin9, Krtap11-1, Katnb1, Myo1a, Ctsh, Nckap5, Cct2, Krtap13-1, Cnp, Tbcb, Saa1, Ccsap, Spag8, Bex6, Kif24, Katnal2, Krt32, Coro1a, Myo5a, Krtap12-1, Enkur, Tekt3, Cul3, Mid2, Dusp22,
Cfap276, Src, Jup, Cdk5, Vmac, Dynlt3, Casp14, Sync, Csnk1a1, Vps18, Septin2, Ska3, Coro2b, Nckap5l, Krtap4-7, Slain1, Iqgap1, Serp1, Tmod1, Cfap100, Tubb2b, Krtap9-22, Krtap4-2, Krt85, Tiam1,
Krtap10-31, Arhgef2, Map9, Cltc, Krt7, Bex4, Krt6a, Actbl2, Bbln, Twf1, Ribc2, Kif2c, Myo9b, Myo6, Krt8, Tubgcp3, Tpgs2, Mid1, Krtap10-26, Ackr2, Akna, Bfsp2, Tsc1, Narf, Pierce2,
Krtap9-5, Krtap10-10, Htr2a, Myh9, Krt31, Ska1, Daxx, Slain2, Diaph3, Gm5414, Togaram2, Krt42, Opa1, Mapre2, Krtap4-13, Cldn11, Fam110a, Hsph1, Lmnb2, Dnaja3, Eml1, Spmip10, Mark2, Bloc1s6, Actb,
Dapk3, Mefv, Spmip9, Cep295, Odf1, Cimip2c, Krtap4-8, Rpgrip1l, Eppk1, Krtap12-22, Apc2, Gas2l2, Ddx6, Reep1, Mapre3, Rac1, Clip4, Tektl1, Lmod2, Krtap16-1, Kif5b, Clip3, Krt28, Yes1, Katnal1,
Kif5c, Myo1c, Cyld, Cfap126, Gfap, Chmp2a, Haus6, Krt19, Bicd1, Slc1a4, Mtcl3, Krtap4-21, Kif7, Bysl, Tfpt, Bod1, Tubb4a, Kif22, Spmip5, Actn1, Map10, Krt78, Tcp1, Bcl10, Cttn,
Lima1, Dnm1, Luzp1, Bcl2l11, Krtap10-30, Kif9, Map3k1, Fam83h, Gsn, Dlc1, Kif28, Kif3c, Dpysl3, Spmip6, Krt4, Pdlim5, Krt79, Dcdc2a, Chmp1b, Krt27, Was, Krtap13-24, Krtap10-33, Cct5, Map2k1,
Srprb, Grip1, Cct3, Kif15, Inpp5d, Map6, Saxo2, Krt71, Dctn1, Krt87, Drd4, Hspa8, Odf4, Shtn1, Krt16, Map2k2, Hcls1, Map4, Kif1c, Kif19a, Coro1c, Bcas3, Cimip2a, Bfsp1, Cct4,
Kif1a, Coro2a, Gsk3b, Krtap3-1, Dyrk1a, Krtap1-5, Krtap13-21, Calm1, Radil, Reep4, Gjb6, Zw10, Cyp2a22, Cct7, Krtap4-24, Pawr, 2310079G19Rik, Mapre1, Krtap4-16, Kif2a, Krtap10-22, Plec, Klhl21, Saxo4, Haus3,
Arhgap4, Camsap3, Efhb, Cct6a, Keap1, Rhoq, Gdpd2, Zfp804a, Krtap4-27, Psrc1, Krtap26-1, Atat1, Krtap12-21, Ska2, Cenpe, Tubal3, Polb, Clasp2, Spast, Aspm, Mt3, Krtap3-2, Arpc3, Saxo1, Krtap24-1,
Calm3, Aif1l, Lmod1, Tubg2, Arhgap18, Krt33a, Sarm1, Kif21b, Kif6, Spag4, Kif27, Spmip11, Dbn1, Myo9a, Acte1, Tmem232, Rnf4, Actr3, Cspp1, Flna, Pcp4, Cfap68, Gramd2b, Lrpprc, Rab3d,
Kifc1, Dync1i2, Cep162, Bin1, Afap1, Krt40, Aknad1, Krtap10-27, Krtap9-21, Cfap77, Kif18b, Tuba1b, Klhl22, Csnk1d, Ndrg1, Tpm1, Tubg1, Selenos, Gas8, Svil, Ak1, Cfap206, Krtap10-21, Krtap31-2, Cfap161,
Birc5, Jam3, Cimip2b, Iqgap2, Krt2, Nav3, Tubb6, Pafah1b1, Kif11, Ckap5, Carmil1, Tuba4a, Hdac6, Lmna, Mtcl2, Myo18b, Chmp4c, Krtap10-32, Krtap10-24, Dsp, Krtap4-23, Ppl, Mns1, Whrn, Gsk3a,
Casp1, Specc1l, Pdlim1, Kif1b, Camsap1, Haus7, Actg1, Eml4, Krt18, Cobl, Ift70b, Espn, Bag2, Dnm2, Rac2, Cd2ap, Krt13, Kifc5b, Gck, Synm, Dmtn, Dcdc2b, Krt76, Eml3, Kif21a,
Krt72, Wdr47, Plk1, Dvl1, Map1b, Rab11a, Chmp6, Kcnab2, Nme2, Tuba1c, Mical1, Cep57, Akap13, Chmp2b, Sctr, Efcab6, Tmsb15b2, Disc1, Nefm, Cfap45, Cimap1d, Avil, Apc, Clasp1, Gng12,
Cfap53, Clip2, Krtap10-4, Coro6, Kif13b, Evpl, Marcks, Abraxas2, Krt26, Hid1, Map7d2, Kif20a, Hck, Vcl, Ccdc66
